Organism: Sus scrofa
Source: Gene Ontology annotations
Aspect: molecular function
Evidence codes: EXP inferred from experiment; IDA direct assay; IEA electronic annotation

Genes annotated directly (1):
- IYD: enables, EXP PMID:15289438; IDA PMID:16316988; IDA PMID:25395621; IEA

GO term: iodotyrosine deiodinase activity
Catalyzes the reaction: 2 iodide + L-tyrosine + 2 NADP+ = 3,5-diiodo-L-tyrosine + H+ + 2 NADPH. Note that this activity has only been demonstrated in the direction of 3-deiodination. 3-bromo-L-tyrosine and 3-chloro-L-tyrosine can also be used as substrates.
Identifier: GO:0140616
Parent terms: is a oxidoreductase activity, acting on X-H and Y-H to form an X-Y bond
